microRNA set: negative regulation of immunological synapse formation (GO:2000521)
Species: Mus musculus
Database: miEAA, GO Annotations indirect mature

microRNAs (11):
- mmu-miR-1964-5p
- mmu-miR-669m-5p
- mmu-miR-466j
- mmu-miR-466m-5p
- mmu-miR-466i-5p
- mmu-miR-466d-5p
- mmu-miR-466l-5p
- mmu-miR-466k
- mmu-miR-466h-5p
- mmu-miR-466n-5p
- mmu-miR-1199-5p
